tracheal precursor cell
Drosophila melanogaster, Alliance of Genome Resources curated wild-type expression

Somatic cell that gives rise to the larval trachea. At embryonic stage 10 the tracheal precursor cells form ectodermal placodes that invaginate to form the tracheal pits by early stage 11. After invagination, the cells in the pit become tracheal cells and begin to form branches, the epidermis fuses, closing the pit and leaving a spiracular branch joining the trachea to the epidermis.

Identifier: FBbt:00005041
Parent terms: is a developing embryonic structure; is a somatic precursor cell; part of larval tracheal system

Genes expressed here (1):
- Eip63E (Ecdysone-induced protein 63E): (embryonic stage, northern) PMID:8930898
